GOBP_POSITIVE_REGULATION_OF_RESPONSE_TO_BIOTIC_STIMULUS
Homo sapiens, MSigDB 2026.2.Hs, GO biological process

positive regulation of response to biotic stimulus

Exact source: GO:0002833

Members (446):
AARS2, ABHD17A, ABHD8, ACOD1, ADAM8, ADCY7, AIM2, AKIRIN2, AKT1, ALPK1, ANKRD17, AP1G1, AP3B1, APP, APPL1, APPL2, ARRB2, AURKB, BANF1, BCL10, BECN1, BIRC2, BIRC3, BMP6, BPIFB1,
BRCC3, BTK, C1QBP, CACTIN, CADM1, CAMP, CARD8, CASP1, CASP6, CASR, CCDC134, CCDC92, CCL5, CD14, CD160, CD180, CD1D, CD226, CD274, CD300A, CD300LF, CD36, CFP, CGAS, CHUK,
CLEC4E, CLEC6A, CLEC7A, CLNK, CLPB, COLEC10, COLEC11, CPT1A, CPTP, CREBBP, CRTAM, CSNK1A1, CTSS, CYBA, CYLD, DAB2IP, DDX3X, DDX41, DDX60, DHX33, DHX35, DHX58, DHX9, DUOX1, ECSIT,
EGFR, EIF2AK2, EMILIN1, EMILIN2, ENPP3, EP300, EPG5, ERBIN, EREG, F2RL1, FADD, FAM120A, FBXL2, FBXO38, FCN1, FCN2, FCN3, FCRL3, FFAR2, FPR2, FYN, GBP2, GBP5, GDI1, GFI1,
GNAS, GPATCH3, GPR108, GPS2, GRAMD4, GRN, GSDME, HAVCR2, HCK, HDAC6, HERC5, HERC6, HEXIM1, HLA-C, HLA-DRB1, HLA-DRB3, HLA-E, HLA-F, HLA-G, HMGB1, HMGB2, HRG, HSP90AA1, HSP90B1, HSPA1A,
HSPA1B, HSPA8, HSPD1, IFI16, IFI35, IFIH1, IFNB1, IFNK, IKBKB, IKBKE, IL12A, IL12B, IL17A, IL17F, IL21, INAVA, IPO5, IRAK1, IRAK2, IRAK3, IRAK4, IRF1, IRF2, IRF3, IRF5,
IRF7, IRGM, ITCH, KAT2A, KAT5, KCNK13, KCNK6, KIR2DL4, KIR2DS2, KLHL22, KLK3, KLRC1, KLRC2, KLRC3, KLRC4, KLRC4-KLRK1, KLRD1, KLRK1, LACC1, LAMP1, LAMP2, LATS1, LATS2, LBP, LGR4,
LILRA2, LILRA4, LRCH4, LRRC14, LRRC19, LTF, LY86, LY96, LYN, LYPLAL1, MAP2K6, MAP3K7, MAPK8, MAPKAPK2, MAPKAPK3, MARCHF5, MARK4, MASP1, MASP2, MATR3, MAVS, MBL2, MEFV, MFHAS1, MIF,
MIR140, MIR146A, MIR149, MIR17, MIR19A, MIR200B, MIR200C, MIR20A, MIR210, MIR4691, MIR520B, MIR520E, MIR708, MMP12, MMRN2, MNDA, MR1, MSR1, MUL1, MYD88, MYO1F, NAGK, NAIP, NCR3, NECTIN2,
NEK7, NFKBIA, NFKBIL1, NFKBIZ, NINJ1, NLRC3, NLRC4, NLRC5, NLRP1, NLRP10, NLRP2B, NLRP3, NLRP6, NLRX1, NMI, NOD1, NOD2, NONO, NOP53, NPLOC4, NR1D1, NR1H3, NR1H4, OAS1, OAS3,
OASL, OGT, OR6A2, OTUD4, OTULIN, P2RX7, PAK1, PAK2, PAK3, PARP1, PARP9, PCBP2, PDPK1, PELI2, PGC, PHB1, PHB2, PIK3AP1, PIK3C3, PIK3R1, PIKFYVE, PJA2, PLA2G5, PLCG2, PLD3,
PLSCR1, PLSCR2, POLR3B, POLR3C, POLR3D, POLR3F, POLR3G, PPP2CA, PPP6C, PPT1, PQBP1, PRKAA1, PRKCA, PRKCE, PRKD1, PRKDC, PRMT5, PSPC1, PTPN11, PTPN22, PTPRS, PUM1, PUM2, PVR, PYCARD,
PYDC2, PYDC5, PYHIN1, RAB11FIP2, RAB7B, RAET1E, RAET1G, RALB, RASGRP1, RASGRP4, RBM14, RBM47, REG3G, RELA, RFTN1, RIGI, RIOK3, RIPK2, RNF115, RNF125, RNF135, RNF144A, RNF170, RNF185, RNF220,
RNF34, RNF39, RPS19, RPS6KA3, RSAD2, RTN4, S100A14, S100A8, S100A9, SARM1, SASH1, SCIMP, SEC14L1, SFPQ, SH2D1B, SIGLEC16, SIN3A, SIRAL1, SLAMF6, SLC15A2, SLC15A3, SLC15A4, SLC19A1, SLC22A13, SLC46A2,
SMAD6, SMPDL3A, SMPDL3B, SMURF1, SMURF2, SPI1, SPSB3, SQSTM1, SRC, STING1, STMP1, SYK, TAB1, TARBP2, TASL, TAX1BP1, TBK1, TGFB1, TICAM1, TICAM2, TIFA, TIFAB, TIRAP, TKFC, TLR1,
TLR10, TLR2, TLR3, TLR4, TLR5, TLR6, TLR7, TLR8, TLR9, TNF, TNFAIP3, TNIP1, TNIP2, TNIP3, TOMM70, TRAF2, TRAF3, TRAF3IP3, TRAF6, TREM2, TREML4, TREX1, TRIL, TRIM10, TRIM11,
TRIM15, TRIM25, TRIM3, TRIM31, TRIM32, TRIM41, TRIM5, TRIM56, TRIM6, TRIM62, TRIM65, TRIM69, TSPAN6, TXK, TYRO3, TYROBP, UBE2K, UBQLN1, UFD1, UNC93B1, USP15, USP17L2, USP18, USP27X, USP29,
USP50, WDFY1, WNT5A, XIAP, XRCC5, XRCC6, YWHAE, YWHAG, ZBP1, ZC3HAV1, ZCCHC3, ZDHHC1, ZDHHC12, ZDHHC18, ZDHHC3, ZDHHC4, ZDHHC5, ZDHHC9, ZNFX1, ZNRF1, ZNRF4
